Organism: Homo sapiens
Source: Harmonizome dataset Pathway Commons Protein-Protein Interactions
Set type: interacting protein
Association: protein-protein associations from low-throughput or high-throughput protein-protein interaction data
Measurement: association by data aggregation

Genes (622):
ACACA, ACIN1, ACLY, ACTN4, ADD1, AGAP2, AGR2, AHNAK, AIMP1, AIMP2, AKAP1, AKAP8, AKT1, ALYREF, ANXA1, ANXA2, AP1B1, AP2A2, AP2B1, AP3B1, AP3D1, AP3M1, AP3S1, API5, APP,
ARHGAP1, ARHGEF10L, ASPH, ATAD3A, ATP1A1, ATP1B3, ATP5F1A, ATP5F1C, ATP5F1D, ATP5PD, ATP5PO, AUH, BCAS2, BCLAF1, BMS1, BPNT1, BYSL, C19orf53, C1orf35, C1QBP, CADM1, CAMK2A, CAMK2B, CAMK2D, CAMK2G,
CAND1, CAPRIN1, CAPZB, CAST, CAVIN1, CAVIN3, CCDC86, CD44, CD63, CD9, CDC42, CDC5L, CDCP1, CHD3, CIRBP, CKAP4, CLNS1A, CLTA, CLTC, CNP, COBLL1, COPS2, COPS3, COPS4, COPS5,
COPS7A, CPSF1, CPSF2, CPSF6, CPSF7, CPT1A, CSDE1, CSNK2A1, CSNK2A2, CSNK2B, CST4, CSTA, CSTF3, CTCF, CTNNA1, CTNND1, CWC22, CWC27, DAP3, DARS1, DAZAP1, DCAF1, DDB1, DDOST, DDRGK1,
DDX1, DDX17, DDX18, DDX21, DDX27, DDX28, DDX3X, DDX47, DDX5, DDX50, DDX54, DDX56, DDX6, DHCR24, DHX15, DHX9, DIS3, DKC1, DNAJC13, DNAJC9, DNM2, DPY30, DRD2, DRD3, DSTN,
DTYMK, DYNLL1, EEF1E1, EFTUD2, EHD1, EHHADH, EIF2B2, EIF2B4, EIF2S1, EIF2S2, EIF2S3, EIF3A, EIF3B, EIF3C, EIF3D, EIF3E, EIF3F, EIF3G, EIF3H, EIF3I, EIF3K, EIF3L, EIF3M, EIF4B, EIF4H,
ELAVL1, EMG1, ENO1, ENY2, EPB41L2, EPB41L3, EPCAM, EPRS1, ESF1, ESYT1, ESYT2, EWSR1, EXOSC5, EXOSC6, EZR, FAM120A, FAR1, FASTKD2, FBL, FCHO2, FGFBP1, FIP1L1, FLNA, FLNB, FLNC,
FMR1, FUBP1, FUBP3, FUS, FXR1, G3BP1, G3BP2, GCN1, GEMIN5, GET3, GID8, GNL2, GNL3, GPA33, GPATCH4, GPATCH8, GRIA1, GRIA4, GRWD1, GTF2I, GTF3C1, GTF3C2, GTF3C4, GTF3C5, GTPBP10,
H1-10, H1-2, H1-3, H1-5, H4C6, HACD3, HADHA, HADHB, HARS2, HDLBP, HEXIM1, HLA-A, HMGB2, HNRNPA0, HNRNPA1, HNRNPA2B1, HNRNPA3, HNRNPAB, HNRNPC, HNRNPD, HNRNPDL, HNRNPF, HNRNPH1, HNRNPH3, HNRNPK,
HNRNPL, HNRNPM, HNRNPR, HNRNPU, HNRNPUL1, HNRNPUL2, HP1BP3, HPSE, HSD17B4, HSPA12A, HSPA1B, HSPA8, HSPA9, IARS1, IGF2BP2, IGF2BP3, ILF2, ILF3, INPPL1, IQGAP1, ITGA2, ITGA3, ITGA6, ITGAV, ITGB1,
ITGB4, ITGB5, ITPR1, IWS1, KANK1, KARS1, KCTD12, KHDRBS1, KHSRP, KIF5B, KPNA2, KPNB1, KRAS, LAMA5, LAMP1, LARP1, LARP4, LARS1, LIN7C, LPCAT2, LRPPRC, LRRC59, LSG1, LSM2, LSM3,
LSM6, LSM7, LYAR, MAGT1, MAPRE1, MARCKS, MARK2, MARS1, MATR3, MCAM, MCM3, MCM5, MGME1, MICU1, MICU2, MIF, MLLT3, MOGS, MPG, MPHOSPH10, MRM1, MRPL11, MRPL12, MRPL15, MRPL18,
MRPL40, MRPL41, MRPL48, MRPS12, MRPS14, MRPS15, MRPS17, MRPS18B, MRPS2, MRPS23, MRPS26, MRPS27, MRPS28, MRPS31, MRPS7, MRPS9, MSN, MTDH, MTREX, MUC13, MYBBP1A, MYL12A, MYL6, MYL6B, MYO1A,
NAA38, NAF1, NAP1L1, NARS1, NARS2, NAT10, NCAPD3, NGF, NIPSNAP1, NOA1, NOC2L, NOC3L, NOC4L, NOM1, NONO, NOP14, NOP16, NOP53, NOP56, NOP9, NPM1, NSUN2, NTRK1, NUCLEOLIN, NUDT21,
NUMA1, NUP50, PABPC1, PABPN1, PARP1, PCBP2, PDCD10, PES1, PHACTR4, PIP, PIP4K2A, PIP4K2B, PIP4K2C, PITPNB, PKP3, PLA2G12A, PLCB3, PLCD3, PLEC, PLK1, PLRG1, PNN, PNO1, PNPLA6, POLA2,
POLDIP3, POLR1A, POLR1C, POLR1G, POLR2A, POLR2B, POLR2C, POLR2E, POLR2H, POLR2I, POLR3C, POLRMT, POP1, POP7, POT1, PPP1R10, PRKDC, PRMT1, PRMT5, PRP4K, PRPF19, PRPF3, PRPF31, PRPF4, PRPF6,
PSMA4, PSMA5, PSMB3, PSMB4, PSMB5, PSMB7, PSPC1, PTBP1, PTCD3, PTGES2, PTTG1IP, PUF60, PUM3, PUS1, QARS, RAB12, RAB14, RAB15, RAB1A, RAB5C, RAB6A, RAB7A, RAC1, RAC2, RANBP9,
RARS1, RBFA, RBM14, RBM15, RBM19, RBM26, RBM27, RBM3, RBM39, RBM42, RBMX, RDX, RHOB, RNPS1, RPL10, RPL15, RPL17, RPL18, RPL19, RPL21, RPL22, RPL23, RPL23A, RPL24, RPL26,
RPL26L1, RPL27, RPL27A, RPL3, RPL31, RPL32, RPL35, RPL36, RPL36A, RPL38, RPL4, RPL5, RPL6, RPL7A, RPL8, RPLP2, RPN1, RPP30, RPS10, RPS11, RPS12, RPS13, RPS14, RPS15, RPS15A,
RPS17, RPS18, RPS2, RPS23, RPS24, RPS25, RPS26, RPS27, RPS28, RPS29, RPS3, RPS3A, RPS4X, RPS6, RPS7, RPS8, RPS9, RPSA, RRAS, RRP12, RSL1D1, RSU1, RTCB, RTRAF, S100A10,
SAP18, SART1, SCML1, SCOC, SDAD1, SDC2, SDCBP, SERBP1, SETD1A, SF3B1, SF3B2, SF3B3, SF3B4, SF3B5, SFPQ, SGPL1, SLC1A3, SLC1A5, SLC25A11, SLC25A3, SLC27A2, SLC2A1, SLC2A14, SLC2A3, SLC3A2,
SLC7A1, SLIRP, SLTM, SND1, SNRNP200, SNRNP70, SNRPA1, SNRPB, SNRPB2, SNRPC, SNRPD1, SNRPD2, SNRPD3, SOX15, SPTAN1, SPTBN1, SREK1, SRP14, SRP9, SRPK2, SRPRB, SRRM1, SRRM2, SRSF11, SRSF2,
SRSF3, SRSF4, SRSF5, SRSF6, SSB, SSR4, STARD13, STRAP, SUB1, SYNCRIP, SYNE1, SYNGR2, TAF15, TAF2, TARDBP, TARS2, TERF1, TFAM, TFB2M, TFRC, THRAP3, TIAL1, TJP1, TMEM214, TOMM34,
TOMM70, TOP1, TRIM28, TRIM29, TRMT112, TRMT6, TRMT61A, TSLIG3B, TSR1, TUBB, TUFM, U2AF1, U2AF2, U2SURP, UBA52, UBC, UBQLN2, UFL1, USP10, USP39, UTP14A, UTP23, UTP3, VANGL1, WASHC4,
WDR26, WDR77, XRCC5, XRCC6, XRN2, YBX1, YBX3, YWHAB, YWHAE, YWHAG, YWHAH, YWHAQ, YWHAZ, ZC3H15, ZC3H18, ZC3H4, ZC3HAV1, ZCCHC3, ZFP91, ZNF326, ZNF787, ZRANB2

Gene list: EPB41L1
erythrocyte membrane protein band 4.1-like 1. Erythrocyte membrane protein band 4.1 (EPB41) is a multifunctional protein that mediates interactions between the erythrocyte cytoskeleton and the overlying plasma membrane. The encoded protein binds and stabilizes D2 and D3 dopamine receptors at the neuronal plasma membrane. Multiple transcript variants encoding different isoforms have been found for this gene. [provided by RefSeq, Jan 2015] (NCBI Entrez Gene Database, 2036)
Link: http://www.ncbi.nlm.nih.gov/gene/2036
